General transcription regulation
Mus musculus, PANTHER Pathway, Enrichment Map gene sets

Identifier: P00023
Note: members projected from human orthologs

Genes (30):
- Gtf2f2 (general transcription factor IIF, polypeptide 2)
- Gtf2h1 (general transcription factor II H, polypeptide 1)
- Gtf2a1l (general transcription factor IIA, 1-like)
- Taf8 (TATA-box binding protein associated factor 8)
- Taf12 (TATA-box binding protein associated factor 12)
- Taf7 (TATA-box binding protein associated factor 7)
- Taf11 (TATA-box binding protein associated factor 11)
- Gtf2b (general transcription factor IIB)
- Gtf2e1 (general transcription factor II E, polypeptide 1 (alpha subunit))
- Polr2f (polymerase (RNA) II (DNA directed) polypeptide F)
- Mterf2 (mitochondrial transcription termination factor 2)
- Taf1c (TATA-box binding protein associated factor, RNA polymerase I, C)
- Gtf2h4 (general transcription factor II H, polypeptide 4)
- Taf6 (TATA-box binding protein associated factor 6)
- Taf9b (TATA-box binding protein associated factor 9B)
- Taf9 (TATA-box binding protein associated factor 9)
- Gtf2a2 (general transcription factor II A, 2)
- Ttf1 (transcription termination factor, RNA polymerase I)
- Taf4 (TATA-box binding protein associated factor 4)
- Tbpl1 (TATA box binding protein-like 1)
- Gtf2a1 (general transcription factor II A, 1)
- Gtf2e2 (general transcription factor II E, polypeptide 2 (beta subunit))
- Polr2h (polymerase (RNA) II (DNA directed) polypeptide H)
- Brf2 (BRF2, RNA polymerase III transcription initiation factor 50kDa subunit)
- Polr2c (polymerase (RNA) II (DNA directed) polypeptide C)
- Cfap20 (cilia and flagella associated protein 20)
- Gtf2h3 (general transcription factor IIH, polypeptide 3)
- Gtf2f1 (general transcription factor IIF, polypeptide 1)
- Brf1 (BRF1, RNA polymerase III transcription initiation factor 90 kDa subunit)
- Taf2 (TATA-box binding protein associated factor 2)
